# synaptic vesicle cycle

Organism: Drosophila melanogaster
Source: Gene Ontology annotations
Aspect: biological process
Evidence codes: IDA direct assay; IEP expression pattern; IMP mutant phenotype

A biological process in which synaptic vesicles are loaded with neurotransmitters, move to the active zone, exocytose and are then recycled via endocytosis, ultimately leading to reloading with neurotransmitters.

Genes annotated directly (3):
- stnB (stoned B): involved in, IEP PMID:24882013
- comt (comatose): involved in, IDA PMID:9728921; IEP PMID:9728921; IMP PMID:9728921
- Git (G protein-coupled receptor kinase interacting ArfGAP): involved in, IMP PMID:24882013

Further genes annotated to more specific terms (84):
fwe, prt, Syngr, Snap29, Dysb, gammaSnap2, Arl1, Snap25, Syt1, stac, Dab, VhaAC45RP, Nlg1, cpx, Dap160, VGlut, Vap33, brp, Hip14, AP-2alpha, Fmr1, g, gammaSnap1, Snapin, Fife,
stnA, MFS9, Nsf2, Syn, w, Rph, Arf6, Arf4, Vmat, Rim, stj, VGAT, Rop, Arl2, Lrrk, Arf1, Vps45, Scamp, Snap24, Chc, Vha13, CASK, Sytalpha, BicD, lap,
Nlg3, mfr, Nrx-1, Mctp, Blos1, Syx1A, Rab11, Syt4, Nlg4, tweek, Eps-15, spin, nSyb, bw, sky, Synj, Rab5, Csp, unc-13-4A, Pldn, twf, CDase, st, alphaSnap, stmA,
shi, Nlg2, Vps35, Cadps, mth, EndoA, Syt7, unc-13, Sytbeta

Identifier: GO:0099504
Parent terms: is a establishment of localization in cell; is a vesicle-mediated transport in synapse
Child terms with annotated genes: synaptic vesicle exocytosis (39); synaptic vesicle recycling (39); synaptic vesicle clustering (4); synaptic vesicle lumen acidification (2); neurotransmitter loading into synaptic vesicle (8)
